paracrine signaling
Gallus gallus, Gene Ontology annotations

The transfer of information from one cell to another, where the signal travels from the signal-producing cell to the receiving cell by passive diffusion or bulk flow in intercellular fluid. The signaling cell and the receiving cell are usually in the vicinity of each other.

Identifier: GO:0038001
Synonyms: paracrine signalling
Parent terms: is a cell-cell signaling
Aspect: biological process
Evidence codes: IBA biological aspect of ancestor; IEA electronic annotation

Genes annotated directly (2):
- CD34 (CD34 molecule): involved in, IEA
- CGAS (cyclic GMP-AMP synthase): involved in, IBA; IEA
